Gene set: TG(20:1(11Z)/20:2n6/20:3n6)
Species: Homo sapiens
Database: Harmonizome dataset HMDB Metabolites of Enzymes
Link: http://www.hmdb.ca/metabolites/HMDB50630
Set type: metabolite
Association: protein-metabolite associations by manual literature curation
Measurement: association by literature curation

Genes (34):
P4HB, LIPA, APOC3, LIPE, LIPC, CD36, PNPLA3, CETP, LIPG, PNLIPRP1, CES1, PNLIP, APOA1, CEL, APOE, CPT1B, CPT1A, MTTP, PLB1, MGLL, CPT2, MOGAT3, DGAT1, MOGAT1, LIPF,
APOA4, PNPLA4, SLC27A1, PNLIPRP2, APOA5, APOB, MOGAT2, DGAT2, LPL
